Organism: Schizosaccharomyces pombe
Source: Gene Ontology annotations
Aspect: biological process
Evidence codes: IEA electronic annotation; IMP mutant phenotype; TAS traceable author statement

Genes annotated directly (3):
- dis3 (3'-5' exoribonuclease subunit Dis3): involved in, IMP PMID:25240800
- pac1 (double-strand-specific ribonuclease Pac1): involved in, IMP PMID:34352089; IEA
- rrp41 (exosome 3'-5' phosphorolytic exoribonuclease Rrp41): involved in, IMP PMID:25240800

Shown not to apply (1):
- nab3 (poly(A)-binding protein Nab3): involved in, TAS PMID:27401558

GO term: termination of RNA polymerase II transcription, exosome-dependent
The process in which transcription of nonpolyadenylated RNA polymerase II transcripts is terminated; coupled to the maturation of the RNA 3'-end.
Identifier: GO:0030847
Synonyms: termination of RNA polymerase II transcription, poly(A)-independent; transcription termination from Pol II promoter, poly(A)-independent; transcription termination from Pol II promoter, RNA polymerase(A)-independent
Parent terms: is a termination of RNA polymerase II transcription
